Gene list: MP_DECREASED_IRON_LEVEL
Species: Mus musculus
Database: MSigDB 2026.2.Mm, Mammalian Phenotype Ontology
Description: reduction in the concentrations of the metallic element that normally occurs in the heme of hemoglobin, myoglobin, transferrin, ferritin, and iron-containing porphyrins and is an essential component of enzymes such as catalase, peroxidase, and various cytochromes
Exact source: MP:0014542

Members (98):
- Abca7 (ATP-binding cassette, sub-family A member 7)
- Abcg5 (ATP binding cassette subfamily G member 5)
- Abcg8 (ATP binding cassette subfamily G member 8)
- Adad1 (adenosine deaminase domain containing 1)
- Ank1 (ankyrin 1, erythroid)
- Anxa1 (annexin A1)
- Atp4a (ATPase, H+/K+ exchanging, gastric, alpha polypeptide)
- Bola2 (bolA family member 2)
- Bzw2 (basic leucine zipper and W2 domains 2)
- Cand2 (cullin associated and neddylation dissociated 2 (putative))
- Cblif (cobalamin binding intrinsic factor)
- Cenpo (centromere protein O)
- Chn1 (chimerin 1)
- Cp (ceruloplasmin)
- Cybrd1 (cytochrome b reductase 1)
- Cyp19a1 (cytochrome P450, family 19, subfamily a, polypeptide 1)
- Cyp7a1 (cytochrome P450, family 7, subfamily a, polypeptide 1)
- Epb41 (erythrocyte membrane protein band 4.1)
- Erfe (erythroferrone)
- Exoc6 (exocyst complex component 6)
- Fam217b (family with sequence similarity 217, member B)
- Fbxl5 (F-box and leucine-rich repeat protein 5)
- Fbxo11 (F-box protein 11)
- Fbxo7 (F-box protein 7)
- Fgf23 (fibroblast growth factor 23)
- Ftl1 (ferritin light polypeptide 1)
- Fto (FTO alpha-ketoglutarate dependent dioxygenase)
- Gast (gastrin)
- Gimap6 (GTPase, IMAP family member 6)
- Gnao1 (guanine nucleotide binding protein, alpha O)
- Gpr146 (G protein-coupled receptor 146)
- Hamp (hepcidin antimicrobial peptide)
- Hfe (homeostatic iron regulator)
- Hjv (hemojuvelin BMP co-receptor)
- Hmox1 (heme oxygenase 1)
- Hnf4a (hepatic nuclear factor 4, alpha)
- Il10 (interleukin 10)
- Ipo11 (importin 11)
- Ireb2 (iron responsive element binding protein 2)
- Jak2 (Janus kinase 2)
- Jmjd8 (jumonji domain containing 8)
- Kcne2 (potassium voltage-gated channel, Isk-related subfamily, gene 2)
- Lcn2 (lipocalin 2)
- Lonp1 (lon peptidase 1, mitochondrial)
- Ltbp1 (latent transforming growth factor beta binding protein 1)
- Ltf (lactotransferrin)
- Macroh2a2 (macroH2A.2 histone)
- Man2a1 (mannosidase 2, alpha 1)
- Mfsd2b (MFSD2 lysolipid transporter B, sphingolipid)
- Mzb1 (marginal zone B and B1 cell-specific protein 1)
- Ndfip2 (Nedd4 family interacting protein 2)
- Ndufa1 (NADH:ubiquinone oxidoreductase subunit A1)
- Nek11 (NIMA (never in mitosis gene a)-related expressed kinase 11)
- Neurl2 (neuralized E3 ubiquitin protein ligase 2)
- Nherf1 (NHERF family PDZ scaffold protein 1)
- Nub1 (negative regulator of ubiquitin-like proteins 1)
- Ogfod1 (2-oxoglutarate and iron-dependent oxygenase domain containing 1)
- Parp2 (poly (ADP-ribose) polymerase family, member 2)
- Parvb (parvin, beta)
- Pitx3 (paired-like homeodomain transcription factor 3)
- Pkp4 (plakophilin 4)
- Plcz1 (phospholipase C, zeta 1)
- Polr2h (polymerase (RNA) II (DNA directed) polypeptide H)
- Prkab1 (protein kinase, AMP-activated, beta 1 non-catalytic subunit)
- Prom2 (prominin 2)
- Rad1 (RAD1 checkpoint DNA exonuclease)
- Rap2b (RAP2B, member of RAS oncogene family)
- Rhbg (Rh family B glycoprotein)
- Rhot2 (ras homolog family member T2)
- Rida (reactive intermediate imine deaminase A homolog)
- Rin3 (Ras and Rab interactor 3)
- Rps6kl1 (ribosomal protein S6 kinase-like 1)
- Sidt2 (SID1 transmembrane family, member 2)
- Slc11a2 (solute carrier family 11 (proton-coupled divalent metal ion transporters), member 2)
- Slc25a28 (solute carrier family 25, member 28)
- Slc29a3 (solute carrier family 29 (nucleoside transporters), member 3)
- Slc31a1 (solute carrier family 31, member 1)
- Slc40a1 (solute carrier family 40 (iron-regulated transporter), member 1)
- Slc46a1 (solute carrier family 46, member 1)
- Slc46a3 (solute carrier family 46, member 3)
- Smoc1 (SPARC related modular calcium binding 1)
- Spta1 (spectrin alpha, erythrocytic 1)
- Sptssb (serine palmitoyltransferase, small subunit B)
- Tet1 (tet methylcytosine dioxygenase 1)
- Tfr2 (transferrin receptor 2)
- Tfrc (transferrin receptor)
- Tmprss6 (transmembrane serine protease 6)
- Tnip1 (TNFAIP3 interacting protein 1)
- Trf (transferrin)
- Trib1 (tribbles pseudokinase 1)
- Trim56 (tripartite motif-containing 56)
- Umod (uromodulin)
- Wdr36 (WD repeat domain 36)
- Wee2 (WEE1 homolog 2 (S. pombe))
- Ywhab (tyrosine 3-monooxygenase/tryptophan 5-monooxygenase activation protein, beta polypeptide)
- Zfp69 (zinc finger protein 69)
- Zfp961 (zinc finger protein 961)
- Zwilch (zwilch kinetochore protein)
